# PMC11036006__F4

Organism: Homo sapiens
Source: Harmonizome dataset PFOCR Pathway Figure Associations 2024
Set type: pathway
Association: protein-pathway associations extracted from figures in published literature
Measurement: association by literature curation

Diagram of “component-target-pathway” (Pathway Figure Optical Character Recognition, )

Genes (49):
ACHE, STAT3, DRD2, CA1, PDE5A, FGF1, PRKCA, HTR2A, ELANE, HTR2B, VEGFA, IL2, CASP7, ROCK1, AKT1, TNF, ADRA2C, DRD1, XDH, CASP1, KDR, CYP2D6, AKT2, FGF2, EDNRA,
CA9, CASP8, PRKCD, CASP6, CDK1, MMP2, APP, HPSE, PTGS2, HTR6, TRPV1, PDE4D, NOX4, LGALS3, ADRA2B, EGFR, MMP12, AKR1B1, ABCB1, HTR1B, CASP2, HSP90AA1, MMP13, RORC

Study: PMC11036006
Link: https://pfocr.wikipathways.org/figures/PMC11036006__F4.html
